# perichondral bone

Organism: Danio rerio
Source: FishEnrichr library Phenotype GeneRIF Predicted zscore
Set type: genes predicted for the term from their co-expression with genes already linked to it

Genes (90):
adgra2, amotl2a, arxa, boc, cdh2, cdon, cldn5a, col11a2, col12a1b, col18a1a, col2a1a, col4a5, col4a6, crb2a, dag1, dld, dmd, efemp2a, epha4a, ephb4a, ephb4b, fbn3, fgfr1a, fgfr2, flncb,
flot2a, fras1, frem1b, frem3, fzd7a, gatm, gfpt1, gja2, gli1, gli2a, gli2b, greb1, hmcn2, hoxb1a, hoxb4a, igf2bp1, itga8, kat6a, kdm6ba, lama1, lama5, lamb1a, lfng, lrp5, macf1a,
mef2ca, meis1b, meis3, mmp15b, myh10, myo18aa, myo18ab, ngs, nos1, notch1b, notch2, notch3, nrarpb, ntn2, pax3b, pdgfra, plod1a, prdm5, prtgb, ptch1, ptch2, scrib, sfrp2, smarca4a, smarcc1a,
smo, smyhc1, sox5, sox9a, sptan1, tcf3a, tnnt2c, top2b, vangl2, vclb, wnt3a, wnt5b, wwtr1, zbtb16a, znf503
